# EPOR

Organism: Homo sapiens
Source: miEAA, miRTarBase mature

microRNAs (14):
- hsa-miR-125b-5p
- hsa-miR-1277-5p
- hsa-miR-190a-3p
- hsa-miR-223-5p
- hsa-miR-335-5p
- hsa-miR-361-3p
- hsa-miR-4530
- hsa-miR-4642
- hsa-miR-4763-5p
- hsa-miR-5011-5p
- hsa-miR-503-5p
- hsa-miR-511-3p
- hsa-miR-5580-3p
- hsa-miR-6894-3p
